INSRR (insulin receptor related receptor)
Homo sapiens, PTMsigDB

Category: kinase substrate sites from in vitro kinase-to-phosphosite screens

Substrates and sites (52):
- DLG1 (discs large MAGUK scaffold protein 1): Y709
- DYNC1LI2 (dynein cytoplasmic 1 light intermediate chain 2): Y107
- UPF3B (UPF3B regulator of nonsense mediated mRNA decay): Y117
- RPL7 (ribosomal protein L7): Y82
- HBS1L (HBS1 like translational GTPase): Y58
- PABPC4 (poly(A) binding protein cytoplasmic 4): Y297
- MYO1E (myosin IE): Y961; Y7; Y9
- NBN (nibrin): Y679
- KLC2 (kinesin light chain 2): Y357
- HSP90B1 (heat shock protein 90 beta family member 1): Y677
- RPL4 (ribosomal protein L4): Y264
- DNAJC2 (DnaJ heat shock protein family (Hsp40) member C2): Y90
- LMNA (lamin A/C): Y45
- PSMB5 (proteasome 20S subunit beta 5): Y125
- FLNB (filamin B): Y1407
- PPP1R2 (protein phosphatase 1 regulatory inhibitor subunit 2): Y148
- Q6ZSR9: Y28
- EIF4A3 (eukaryotic translation initiation factor 4A3): Y155
- ESYT1 (extended synaptotagmin 1): Y822
- RNPS1 (RNA binding protein with serine rich domain 1): Y168
- PKP3 (plakophilin 3): Y176
- SLC39A10 (solute carrier family 39 member 10): Y596
- SH2D4A (SH2 domain containing 4A): Y131
- PABPC1 (poly(A) binding protein cytoplasmic 1): Y291; Y297
- BCLAF1 (BCL2 associated transcription factor 1): Y381
- SERBP1 (SERPINE1 mRNA binding protein 1): Y207
- EIF3C (eukaryotic translation initiation factor 3 subunit C): Y884
- LRPAP1 (LDL receptor related protein associated protein 1): Y246
- UPF1 (UPF1 RNA helicase and ATPase): Y1107
- FUNDC1 (FUN14 domain containing 1): Y18
- LDHB (lactate dehydrogenase B): Y240
- DCTN4 (dynactin subunit 4): Y94
- PDLIM1 (PDZ and LIM domain 1): Y306
- TLN1 (talin 1): Y2224
- GYG1 (glycogenin 1): Y315
- POLR2I (RNA polymerase II subunit I): Y111
- PDCD6IP (programmed cell death 6 interacting protein): Y223
- YTHDF2 (YTH N6-methyladenosine RNA binding protein F2): Y37
- PDLIM5 (PDZ and LIM domain 5): Y144; Y148
- SRSF7 (serine and arginine rich splicing factor 7): Y33
- STK4 (serine/threonine kinase 4): Y433
- SCYL1 (SCY1 like pseudokinase 1): Y624
- CCDC50 (coiled-coil domain containing 50): Y145
- IST1 (IST1 factor associated with ESCRT-III): Y43
- PNP (purine nucleoside phosphorylase): Y249
- SNRNP70 (small nuclear ribonucleoprotein U1 subunit 70): Y146
- FLNA (filamin A): Y373
- CDC123 (cell division cycle 123): Y301
- PSMC1 (proteasome 26S subunit, ATPase 1): Y439
- SNAP29 (synaptosome associated protein 29): Y44
- IK (IK cytokine): Y114
- IRS2 (insulin receptor substrate 2): Y742; Y632
